vitamin transport
Bos taurus, Gene Ontology annotations

The directed movement of vitamins into, out of or within a cell, or between cells, by means of some agent such as a transporter or pore. A vitamin is one of a number of unrelated organic substances that occur in many foods in small amounts and that are necessary in trace amounts for the normal metabolic functioning of the body.

Identifier: GO:0051180
Parent terms: is a transport
Child terms with annotated genes: biotin transport (3); folic acid transport (5); thiamine transport (9); cobalamin transport (6); vitamin B6 transport (2); riboflavin transport (5); vitamin transmembrane transport (16); dehydroascorbic acid transport (9)
Aspect: biological process
Evidence codes: IBA biological aspect of ancestor; IEA electronic annotation

Genes annotated directly (2):
- AFM (afamin): involved in, IEA; IBA
- TTPA (alpha tocopherol transfer protein): involved in, IBA

Genes annotated directly: involved in, IEA (5):
APOA1, GC, SLC19A3, SLC19A1, SLC19A2

Further genes annotated to more specific terms (35):
ABCC5, ABCG2, AMN, CBLIF, CD320, CUBN, FOLR1, LOC538810, LRP2, RTBDN, SCARB1, SLC22A1, SLC22A14, SLC22A2, SLC23A2, SLC25A19, SLC27A1, SLC2A1, SLC2A10, SLC2A11, SLC2A2, SLC2A3, SLC2A4, SLC2A5, SLC2A8,
SLC35F3, SLC44A4, SLC46A1, SLC47A1, SLC52A2, SLC52A3, SLC5A6, SLCO5A1, TCN1, TCN2
